cholinesterase activity
Xenopus laevis, Gene Ontology annotations

Catalysis of the reaction: an acylcholine + H2O = choline + a carboxylic acid anion.

Identifier: GO:0004104
Parent terms: is a carboxylic ester hydrolase activity
Aspect: molecular function
Evidence codes: IEA electronic annotation

Genes annotated directly (3):
- ache.L (acetylcholinesterase (Cartwright blood group) L homeolog): enables, IEA
- bche.L (butyrylcholinesterase L homeolog): enables, IEA
- ache.S (acetylcholinesterase (Cartwright blood group) S homeolog): enables, IEA
